# CTP biosynthetic process

Organism: Caenorhabditis elegans
Source: Gene Ontology annotations
Aspect: biological process
Evidence codes: IBA biological aspect of ancestor; IEA electronic annotation

The chemical reactions and pathways resulting in the formation of CTP, cytidine 5'-triphosphate.

Genes annotated directly (2):
- ctps-1 (CTP synthase): involved in, IEA; IBA
- ndk-1 (Nucleoside diphosphate kinase): involved in, IEA

Further genes annotated to more specific terms (2):
B0001.4, F19B6.1

Identifier: GO:0006241
Synonyms: CTP anabolism; CTP biosynthesis; CTP formation; CTP synthesis
Parent terms: is a nucleoside triphosphate biosynthetic process; is a pyrimidine ribonucleoside triphosphate biosynthetic process; is a pyrimidine ribonucleotide biosynthetic process; is a CTP metabolic process
Child terms with annotated genes: 'de novo' CTP biosynthetic process (1); CTP salvage (2)
